Organism: Homo sapiens
Source: Enrichr library huMAP
Set type: proteins that physically interact with the named protein or belong to its complex
Resource: http://proteincomplexes.org/

Genes (18):
- ATP5F1C (ATP synthase F1 subunit gamma)
- FAU (FAU ubiquitin like and ribosomal protein S30 fusion)
- G3BP1 (G3BP stress granule assembly factor 1)
- HNRNPC (heterogeneous nuclear ribonucleoprotein C)
- PES1 (pescadillo ribosomal biogenesis factor 1)
- RIOX2 (ribosomal oxygenase 2)
- RPL11 (ribosomal protein L11)
- RPL21 (ribosomal protein L21)
- RPL27A (ribosomal protein L27a)
- RPL3 (ribosomal protein L3)
- RPL3L (ribosomal protein L3 like)
- RPS15A (ribosomal protein S15a)
- RPS20 (ribosomal protein S20)
- RPS27 (ribosomal protein S27)
- RPS3 (ribosomal protein S3)
- RPS5 (ribosomal protein S5)
- RPS9 (ribosomal protein S9)
- TUFM (Tu translation elongation factor, mitochondrial)

Gene set: RPL30
